Relations of Homo sapiens KRT23 in curated interaction databases, through Pathway Commons

KRT23 interacts with APC (IntAct/BioGRID) [PMID 20936779]; ATG16L1 (BioGRID) [PMID 33961781]; BTF3 (BioGRID) [PMID 33644029]; CALCOCO1 (BioGRID) [PMID 33961781]; CEP250 (BioGRID) [PMID 33961781]; CFTR (IntAct/BioGRID) [PMID 26618866]; CYLD (BioGRID) [PMID 27591049]; EPPK1 (BioGRID) [PMID 33961781]; EXPH5 (BioGRID) [PMID 33961781]; GRIPAP1 (BioGRID) [PMID 33961781]; HAUS1 (BioGRID) [PMID 33961781]; HAUS3 (BioGRID) [PMID 33961781]; HAUS4 (BioGRID) [PMID 33961781]; INA (BioGRID) [PMID 33961781]; LRRK2 (IntAct/BioGRID) [PMID 31046837]; MYC (BioGRID) [PMID 35013218]; MYCN (BioGRID) [PMID 35013218]; NEFL (BioGRID) [PMID 33961781]; NES (BioGRID) [PMID 33961781]; NHLRC2 (BioGRID) [PMID 31594818]; PLEC (BioGRID) [PMID 33961781]; RUNX1T1 (IntAct/BioGRID) [PMID 32296183]; SNAPIN (BioGRID) [PMID 33961781]; SPAG5 (BioGRID) [PMID 33961781]; SYNC (BioGRID) [PMID 33961781].
KRT23 interacts with TRAF7 (BioGRID) [PMID 33961781]; ZRANB1 (BioGRID) [PMID 35944360].